Curated Gene Ontology annotations of one organism
Evidence codes: EXP inferred from experiment; ISS sequence or structural similarity

venom-mediated disruption of cell wall in another organism (biological process, GO:0044278)
- P60589 (Nawaprin): involved in, ISS

extracellular region (cellular component, GO:0005576)
- P0DSN1 (Naniproin): located in, EXP PMID:27558950
- P60589: located in, EXP PMID:12878611; located in, ISS

Organism: Naja nigricollis
